Organism: Canis lupus familiaris
Source: Gene Ontology annotations
Aspect: biological process
Evidence codes: IEA electronic annotation

Genes annotated directly (3):
- SUN1 (Sad1 and UNC84 domain containing 1): involved in, IEA
- SUN2 (Sad1 and UNC84 domain containing 2): involved in, IEA
- SYNE1 (spectrin repeat containing nuclear envelope protein 1): involved in, IEA

GO term: nuclear matrix anchoring at nuclear membrane
The process in which the nuclear matrix, the dense fibrillar network lying on the inner side of the nuclear membrane, is directly or indirectly linked to the nuclear membrane.
Identifier: GO:0090292
Synonyms: nucleoskeleton anchoring at nuclear membrane
Parent terms: is a nuclear matrix organization; is a maintenance of protein location in nucleus
